Organism: Mus musculus
Source: Gene Ontology annotations
Aspect: biological process
Evidence codes: IDA direct assay; IEA electronic annotation; ISO sequence orthology; ISS sequence or structural similarity

Genes annotated directly (2):
- Atn1 (atrophin 1): acts upstream of or within, IDA PMID:12464607
- C9 (complement component 9): involved in, ISS; IEA; ISO

Further genes annotated to more specific terms (172):
AI182371, Arg1, Arl8b, Bad, Bcl2l11, C1ra, C1rb, C1s1, C1s2, C2, C3, C6, C7, C8a, C8b, C8g, Ccl1, Ccl17, Ccl19, Ccl20, Ccl21a, Ccl21b, Ccl22, Ccl25, Ccl27a,
Ccl28, Ccl8, Cd2, Cd226, Cebpg, Cfb, Coro1a, Cst11, Ctsc, Ctsg, Ctsh, Cxcl1, Cxcl10, Cxcl12, Cxcl13, Cxcl14, Cxcl9, Dao, Defa-rs12, Defa1, Defa10, Defa11, Defa13, Defa14, Defa15,
Defa16, Defa17, Defa2, Defa23, Defa24, Defa25, Defa26, Defa27, Defa28, Defa3, Defa30, Defa31, Defa34, Defa40, Defa5, Defa7, Defa8, Defa9, Defb20, Defb21, Defb30, Defb36, Ebag9, Elane, Emp2,
F2, Fcgr1, Fcgr2b, Fcgr3, Fcgr4, Gapdh, Gbp2, Gbp2b, Gbp3, Gbp5, Gbp7, Gfus, Gm17416, Grb2, Gzmb, Gzmc, Gzmk, Gzmm, H2bc21, H60b, H60c, Hamp, Hamp2, Hc, Hcst,
Hmgn2, Hprt1, Ighe, Ighg1, Ighg2a, Igtp, Il18, Inpp5d, Irgm2, Kctd9, Kif5b, Klrk1, Kng1, Kng2, Lgals3, Ltf, Lyst, Lyz1, Lyz2, Lyz3, Masp1, Masp2, Mbl2, Mpo, Myd88,
Ncf1, Nectin2, Nfkbiz, Nkg7, Nlrp6, Nppb, Nts, Pcyox1l, Pglyrp1, Pglyrp3, Pglyrp4, Pik3cb, Pik3r1, Pim1, Plekhm2, Pomc, Ppbp, Prdx1, Prf1, Ptpn6, Pvr, Rab27a, Raet1a, Raet1b, Raet1c,
Raet1d, Raet1e, Rnf19b, Romo1, Rpl30, Rps19, Scnn1b, Serpinb9, Serpinb9b, Sfn, Snap23, Stx11, Stxbp2, Tac1, Tigit, Trem1, Trem3, Tusc2, Unc13d, Vamp7, Vamp8, Vav1

GO term: cell killing
Any process in an organism that results in the killing of its own cells or those of another organism, including in some cases the death of the other organism. Killing here refers to the induction of death in one cell by another cell, not cell-autonomous death due to internal or other environmental conditions.
Identifier: GO:0001906
Parent terms: is a cellular process
Child terms with annotated genes: leukocyte mediated cytotoxicity (73); killing of cells of another organism (115); complement-dependent cytotoxicity (2)
